Factor: ZSCAN5C (zinc finger and SCAN domain containing 5C)
Species: Homo sapiens
Database: GTRD 20.06
Method: at least one ChIP-seq meta-cluster of the factor in the promoter, -1000 to +100 bp from the transcription start site

Bound genes (174):
ABITRAM AC006967.2 AC020558.1 AC022146.2 AC092327.2 AC099482.1 AC106791.2 AC113398.2 AL049648.1 AL049794.2 AL162464.1 AL590440.1 AL606970.1 ALDH1A2 ARID1A ARRDC3 ASCC1 ASPHD2 ATP2B4 ATXN7L1 BACH2 BDNF BFSP1 BMPR1B BRF2
BTN2A2 C6orf58 CCDC192 CCDC66 CCT6B CD4 CDC42SE1 CDK2AP1 CKMT2-AS1 CLIP1 CNOT2 CREBBP CREM CRTAP DCP1A DLC1 DNAJC6 DOCK7-DT DRG2 DSTN DUSP6 ECD EIF4G3 ELP1 EME1
ENAH ENSG00000176124 ENSG00000178082 ENSG00000223478 ENSG00000230337 ENSG00000232104 ENSG00000237021 ENSG00000240875 ENSG00000244619 ENSG00000249776 ENSG00000255330 ENSG00000258620 ENSG00000267604 ENSG00000277129 ENSG00000279576 ENSG00000280319 ETNK1-DT F2RL1 FAM149B1 FARP1 FEM1C FOXM1 FRMD4B GABPB2 GSK3B
GSK3B-DT GSTCD H4C16 HBP1 HMGB1 HOTAIR HOXA5 HOXB-AS3 HOXB3 HSD17B12 ICAM4 IFNAR2 INTS12 ITPRIP KAZN KCNK1 KDM1A KDM3A LIFR-AS1 LIMA1 LINC01392 LINC02172 LINC02609 LOC101928782 LOC102723834
LOC124902860 LOC646012 MALAT1 MECOM MED24 MIR1273C MIR194-1 MIR3650 MLLT3 MRPL27 MRTFA MTCL3 MTLN MVB12B MYLK NACA4P NCKAP5 NFATC2 NFKB1 NSL1 NSMCE2 NXN PAPLN PARK7 PCLAF
PDCL3P6 PDE4D PITPNM2 PTPA RDUR RERE RFX3 RHOBTB1 RN7SL385P RNU6-535P RTN4R SCRN1 SEMA6A SIPA1L3 SLC25A16 SLC2A9-AS1 SLC35A1 SLC38A2 SPPL3 SPRY2 SUN1 TATDN3 TBCA TBCD TGIF1
TIPRL TLK2 TM7SF3 TMEM147 TMEM147-AS1 TMEM248 TPX2 TRIP4 TRMT1 TSPYL4 TTC23 TTC5 VCPKMT VTRNA1-2 VWA8 WDR26 WDR62 YBX3 ZBTB35 ZCCHC9 ZDHHC12 ZNF217 ZNF460 ZNF608
